Organism: Danio rerio
Source: Gene Ontology annotations
Aspect: biological process
Evidence codes: IBA biological aspect of ancestor; ISS sequence or structural similarity

Genes annotated directly (4):
- aak1b (AP2 associated kinase 1b): involved in, IBA
- bmp2k (BMP2 inducible kinase): involved in, IBA
- ccdc32 (coiled-coil domain containing 32): involved in, ISS
- smap1 (small ArfGAP 1): involved in, IBA

Further genes annotated to more specific terms (1):
- unc119a1 (unc-119 lipid binding chaperone a1)

GO term: regulation of clathrin-dependent endocytosis
Any process that modulates the frequency, rate or extent of clathrin-mediated endocytosis.
Identifier: GO:2000369
Synonyms: regulation of clathrin coated pit-dependent endocytosis; regulation of clathrin-mediated endocytosis
Parent terms: is a regulation of receptor-mediated endocytosis
Regulates: regulates clathrin-dependent endocytosis
Child terms with annotated genes: negative regulation of clathrin-dependent endocytosis (1)
